Gene set: GOBP_ACTIVATION_OF_NF_KAPPAB_INDUCING_KINASE_ACTIVITY
Species: Mus musculus
Database: MSigDB 2026.2.Mm, GO biological process
Description: activation of NF-kappaB-inducing kinase activity
Exact source: GO:0007250

Members (5):
Card10, Cops8, Tlr1, Tlr4, Zfp91
